Organism: Macaca mulatta
Source: Gene Ontology annotations
Aspect: cellular component
Evidence codes: IBA biological aspect of ancestor; IEA electronic annotation

Genes annotated directly (3):
- GP1BB: part of, IEA
- GP9: part of, IEA
- GP5: part of, IBA; IEA

GO term: glycoprotein Ib-IX-V complex
A transmembrane signaling receptor complex found exclusively on platelets. Involved in haemostasis and thrombosis where it aids blood coagulation.
Identifier: GO:1990779
Synonyms: CD42; GPIb-IX-V complex; GPIb-V-IX complex
Parent terms: is a glycoprotein complex; is a plasma membrane signaling receptor complex
